smooth endoplasmic reticulum calcium ion homeostasis (GO:0051563)
Rattus norvegicus, miEAA, GO Annotations indirect mature

microRNAs (1):
rno-miR-195-5p
